Organism: Homo sapiens
Source: ChEA3 tissue library, osteoblast
Content: genes co-expressed with the factor in samples of this tissue

Co-expressed genes (300):
ZYX, TGFB1I1, PPRC1, NPAS4, VASP, EIF4G1, TEAD3, SLC7A1, ACTN4, ARHGAP1, WDR1, ACTN1, MARK2, FOXC2, POLR3D, PMM2, LASP1, STRN4, DUSP7, GNA11, RAI1, BRPF3, SPOCD1, ADAM19, CAVIN1,
TBC1D25, SLC35A2, GPR75, MAP7D1, WIZ, MIER2, MGRN1, PCBP4, ZNF777, TPM2, NACC1, MYL9, MAGED4, FOXK2, EMILIN1, SLC38A12, CDR2L, ARID1A, ANKRD52, C11orf24, CARM1, COX10, PIGS, MYH9, TAGLN,
MRTFA, MAPKAPK2, ZNF764, FBXO46, LRRC8A, MAGED1, FAM86C1P, SLC25A22, FHL3, KCTD10, MYADM, DAPK3, RTL8B, IMPDH1, GATAD2A, PPP1R18, XPO6, PLOD3, WDR4, ST3GAL2, FSCN1, GLYR1, NKIRAS2, PRMT2IP, RRBP1,
KLC2, GORASP2, FAM222B, RP11-343C2.11, DNAJC11, ANKRD34A, CDC42EP1, PDLIM7, SNAPC2, PRCC, PJA1, ISG20L2, TPM4, CASKIN2, DLC1, FAM53A, LIG3, EHD1, RAMACL, BRD4, R3HDM4, CHST10, BCL9, GBF1, FLNA,
SEC16A, ZBED4, PDCD11, CCDC9, PRAF2, CREB3L1, DAGLA, NXN, NCOA5, COG7, HCFC1, SPDYE15, ELOVL1, DOLK, MSTO1, MORC2, TPM1, ATP2A2, ILK, ETV6, VSTM5, AKT1, SLC25A25, CKAP4, TOB2P1,
ANKRD11, B4GALT2, EHD2, TUBAP2, PTGES3L-AARSD1, GLIPR1, DROSHA, C19orf73, RTL8C, ASIC1, MAGED4B, PRXL2B, SRPRA, BTN2A1, AP3D1, ARF1, VPS37C, CTNND1, RERE, AGFG2, AGK, SLC35C1, CAP1, NPRL3, MARVELD1,
BCAR1, BCAR3, HYOU1, FBLIM1, TMEM256-PLSCR3, UBAP2L, MOB3A, ARSJ, TAF4, RIC8A, MTCL3, MLXIP, YTHDF1, IL4R, TICAM1, TLN1, EMC10, IFFO2, PLPPR2, SLC45A4, LMOD1, ARHGDIA, CSRP1, GLI2, B3GALT6,
PLCB3, MSN, SLC39A7, BRPF1, CCNK, CAPZB, TYW1, INPP5A, SERPINH1, ZNF469, TDG, TAF6, BCL9L, ARHGEF19, LARP1, CHAMP1, MYO1C, BICD2, SMARCA4, NGF, ACTA2, RASA3, MYBBP1A, YIF1B, NDEL1,
MINAR1, FBXL22, PDHA1, SCAMP2, FAM86JP, CEMIP2, HGH1, NOL6, MTMR2, MTCL2, GNAI2, TFE3, SYDE1, SP2, TAF5L, NACC2, PLEKHG2, AP2A1, ARCN1, B4GALT3, PCSK7, RAVER1, TMEM214, ABCB4, ZC3H18,
DUSP2, TIMM44, CDH2, PVR, TUSC1, ABC13-47488600E17.1, MICAL2, PUM3, SLC52A2, PRR12, ZNF629, FOXO3B, CALR, KCTD15, ERCC2, CLCF1, DBN1, PTPN18, SMAP2, ID3, BLOC1S3, YWHAH, ACTR3, ARL8A, TEAD2,
MAGED2, AC008522.1, APMAP, ASCC2, ZBTB45, ATP6V1C2, AKAP1, NCLN, VARS1, HIRA, RAB8A, HES1, SRSF9P1, LPCAT4, SETD1B, MAML1, PYCR1, LYPLA2, SLC25A15, REXO1, P3H4, KCNG1, NUAK2, NRSN2, GBP1,
KLHL18, HNRNPUL2-BSCL2, ATXN7L3, ABCF2, UBE3C, DDOST, GOLGA2, MDH2, CEP104, ZDHHC18, TMEM109, PPP1R9B, POM121, POP1, BET1L, MAP10, CHAC1, SLC25A1P5, DAZAP1, MIDN, SPEN, H3P6, RSU1, CYB5R3, SELENOS

Transcription factor: SRF (serum response factor)
